Set: hes7
Species: Homo sapiens
Database: Harmonizome dataset GeneRIF Biological Term Annotations
Description: hes family bHLH transcription factor 7. This gene encodes a member of the hairy and enhancer of split family of bHLH transcription factors. The mouse ortholog of this gene is regulated by Notch signaling. The protein functions as a transcriptional repressor, and is implicated in correct patterning of the axial skeleton. A mutation in this gene has been shown to result in spondylocostal dysostosis. Multiple transcript variants encoding different isoforms have been found for this gene.[provided by RefSeq, Sep 2009] (NCBI Entrez Gene Database, 84667)
Set type: biological term
Association: gene-biological term associations from literature-supported statements describing functions of genes
Measurement: association by literature curation

Genes (3):
DUSP6 HES7 MESP2
